Organism: Mus musculus
Source: MSigDB 2026.2.Mm, Mammalian Phenotype Ontology

Members (9):
- Adamts20 (ADAM metallopeptidase with thrombospondin type 1 motif 20)
- Bcl2 (B cell leukemia/lymphoma 2)
- Elovl3 (ELOVL fatty acid elongase 3)
- Krt17 (keratin 17)
- Lef1 (lymphoid enhancer binding factor 1)
- Lyst (lysosomal trafficking regulator)
- Myo5a (myosin VA)
- Sox10 (SRY (sex determining region Y)-box 10)
- Tyr (tyrosinase)

Gene list: MP_ABNORMAL_HAIR_FOLLICLE_MELANIN_GRANULE_MORPHOLOGY
any structural anomaly of the pigment particles in the hair follicles
Exact source: MP:0005072
